Organism: Aspergillus nidulans FGSC A4
Source: Gene Ontology annotations
Aspect: biological process
Evidence codes: IEA electronic annotation

Genes annotated directly (1):
- bimG: involved in, IEA

GO term: regulation of protein localization to cell division site involved in cytokinesis
Any regulation of protein localization to cell division site that is involved in cytokinesis.
Identifier: GO:1901901
Synonyms: regulation of protein localisation to cell division site involved in cytokinesis
Parent terms: is a regulation of protein localization to cell division site; part of cytokinesis
